abnormal liver development
Mus musculus, Mouse Genome Informatics, Mammalian Phenotype annotations of single-gene genotypes

any anomaly in the differentiation of the bile-secreting organ that is important for detoxification, for fat, carbohydrate, and protein metabolism, and for glycogen storage

Identifier: MP:0000596
Synonyms: abnormal hepatic development
Parent terms: is a abnormal liver morphology; is a abnormal hepatobiliary system development
Child terms with annotated genes: delayed hepatic development (13); abnormal liver bud morphology (8)

Genes whose perturbation gives this phenotype (42):
- Rapgef2 (Rap guanine nucleotide exchange factor (GEF) 2): Rapgef2<tm1.2Hous>/Rapgef2<tm1.2Hous> PMID:20595512
- Samd1 (sterile alpha motif domain containing 1): Samd1<tm1Pfi>/Samd1<tm1Pfi> PMID:36810619
- Myb (Myb proto-oncogene, transcription factor): Myb<tm1Jof>/Myb<tm1Jof> PMID:12941699; Myb<tm1Jof>/Myb<tm1Ssp> PMID:12941699
- Hhex (hematopoietically expressed homeobox): Hhex<tm1Cwb>/Hhex<tm1Cwb> PMID:15459110; Hhex<tm1Ngu>/Hhex<tm1Ngu> PMID:11027604
- Ncoa6 (nuclear receptor coactivator 6): Ncoa6<tm1Hhs>/Ncoa6<tm1Hhs> PMID:15143190
- Ptk2 (PTK2 protein tyrosine kinase 2): Ptk2<tm1Heen>/Ptk2<tm1Heen> PMID:19776009
- Pkd2 (polycystin 2, transient receptor potential cation channel): Pkd2<tm1Dwo>/Pkd2<tm1Dwo> PMID:12062060
- Tgfbr3 (transforming growth factor, beta receptor III): Tgfbr3<tm1Stv>/Tgfbr3<tm1Stv> PMID:12773577
- Mbtd1 (mbt domain containing 1): Mbtd1<tm1Homy>/Mbtd1<tm1Homy> PMID:21252303
- Fgfr2 (fibroblast growth factor receptor 2): Fgfr2<tm2.3Dsn>/Fgfr2<+> PMID:11274405
- Kmt2a (lysine (K)-specific methyltransferase 2A): Kmt2a<tm1.1Brad>/Kmt2a<tm1.1Brad> PMID:18371367
- Map2k4 (mitogen-activated protein kinase kinase 4): Map2k4<tm1Pngr>/Map2k4<tm1Pngr> PMID:9876179; Map2k4<tm1Lizon>/Map2k4<tm1Lizon> PMID:9618507
- Mycn (Mycn proto-oncogene, bHLH transcription factor): Mycn<tm1Knd>/Mycn<tm1Knd> PMID:8404543; Mycn<tm1Fwa>/Mycn<tm1Fwa> PMID:9520320
- Cdk13 (cyclin dependent kinase 13): Cdk13<tm1d(EUCOMM)Hmgu>/Cdk13<tm1d(EUCOMM)Hmgu> PMID:31440507
- Pknox1 (Pbx/knotted 1 homeobox): Pknox1<Gt(OST71835)Lex>/Pknox1<Gt(OST71835)Lex> PMID:16847320
- Jun (Jun proto-oncogene, AP-1 transcription factor subunit): Jun<tm1Wag>/Jun<tm1Wag> PMID:8371760
- Msx1 (msh homeobox 1): Msx1<tm2.1(cre/ERT2)Bero>/Msx1<tm1Bero> PMID:23090744
- Hlx (H2.0-like homeobox): Hlx<tm1Rph>/Hlx<tm1Rph> PMID:8557196; Hlx<tm1Rph>/Hlx<tm1Rph> PMID:16854219
- Klf6 (Kruppel-like transcription factor 6): Klf6<tm1Fdmn>/Klf6<tm1Fdmn> PMID:16234353
- Esrp2 (epithelial splicing regulatory protein 2): Esrp2<tm1(KOMP)Vlcg>/Esrp2<tm1(KOMP)Vlcg> PMID:26531099
- Xbp1 (X-box binding protein 1): Xbp1<tm1Glm>/Xbp1<tm1Glm> PMID:10652269
- hf (hepatic fusion): hf/hf
- Adar (adenosine deaminase, RNA-specific): Adar<tm1Phs>/Adar<tm1Phs> PMID:14615479; Adar<tm2Phs>/Adar<tm2Phs> PMID:14615479; Adar<tm2Knk>/Adar<+> PMID:11099415
- Enkur (enkurin, TRPC channel interacting protein): Enkur<tm1Hmf>/Enkur<tm1Hmf> PMID:29257953
- Slc20a1 (solute carrier family 20, member 1): Slc20a1<tm1.2Lbek>/Slc20a1<tm1.2Lbek> PMID:20161774
- Sox17 (SRY (sex determining region Y)-box 17): Sox17<tm1Ysk>/Sox17<+> PMID:23293295
- Pdx1 (pancreatic and duodenal homeobox 1): Pdx1<tm1Cvw>/Pdx1<tm1Cvw> PMID:8631275; Pdx1<tm2Cvw>/Pdx1<tm2Cvw> PMID:8631275
- Ubc (ubiquitin C): Ubc<tm1Rrk>/Ubc<tm1Rrk> PMID:17491588
- Gimap5 (GTPase, IMAP family member 5): Gimap5<tm1Wlr>/Gimap5<tm1Wlr> PMID:18796632
- Cbfb (core binding factor beta): Cbfb<tm1Tno>/Cbfb<tm1Tno> PMID:9159135
- Shh (sonic hedgehog signaling molecule): Shh<tm1(EGFP/cre)Cjt>/Shh<tm1(EGFP/cre)Cjt> PMID:28432216
- Prox1 (prospero homeobox 1): Prox1<tm1Gco>/Prox1<tm1Gco> PMID:10888866
- Arf6 (ARF GTPase 6): Arf6<tm1Yaka>/Arf6<tm1Yaka> PMID:16880525
- Icmt (isoprenylcysteine carboxyl methyltransferase): Icmt<tm1Hzo>/Icmt<tm1Hzo> PMID:12105862
- Wt1 (WT1 transcription factor): Wt1<tm1Mlh>/Wt1<tm1Mlh> PMID:18040647
- Pbx1 (pre B cell leukemia homeobox 1): Pbx1<tm1Mlc>/Pbx1<tm2.1Mlc> PMID:17244677
- Med1 (mediator complex subunit 1): Med1<tm1Rgr>/Med1<tm1Rgr> PMID:10882104
- Ptpn12 (protein tyrosine phosphatase, non-receptor type 12): Ptpn12<tm1Mtr>/Ptpn12<tm1Mtr> PMID:17070019
- Dennd1a (DENN domain containing 1A): Dennd1a<em1Jgfu>/Dennd1a<em1Jgfu> PMID:30884041
- Lig1 (ligase I, DNA, ATP-dependent): Lig1<tm1Dwm>/Lig1<tm1Dwm> PMID:8696349
- Pkhd1 (polycystic kidney and hepatic disease 1): Pkhd1<tm1Rbu>/Pkhd1<tm1Rbu> PMID:15830394
- Met (met proto-oncogene, receptor tyrosine kinase): Met<tm1.1Sst>/Met<tm1.1Sst> PMID:15070743; Met<tm1Kln>/Met<tm1Kln> PMID:11430831; Met<tm2Kln>/Met<tm2Kln> PMID:11430831

Further genes annotated to more specific terms (13):
- Gata6 (GATA binding protein 6)
- Nf1 (neurofibromin 1)
- Dnm1l (dynamin 1-like)
- Men1 (multiple endocrine neoplasia 1)
- Rxra (retinoid X receptor alpha)
- Mecom (MDS1 and EVI1 complex locus)
- Bmp4 (bone morphogenetic protein 4)
- Eloa (elongin A)
- Tgfb1 (transforming growth factor, beta 1)
- Pex11b (peroxisomal biogenesis factor 11 beta)
- Ola1 (Obg-like ATPase 1)
- Fam20b (FAM20B, glycosaminoglycan xylosylkinase)
- Slc7a7 (solute carrier family 7 (cationic amino acid transporter, y+ system), member 7)
